autosomal dominant hypocalcemia 1
Homo sapiens, GenCC gene-disease validity submissions

Identifier: MONDO:0011013

Genes (1):
- CASR (calcium sensing receptor): definitive (autosomal dominant, ClinGen) PMID:8733126 PMID:8813042; definitive (autosomal dominant, Illumina) PMID:8132750 PMID:8733126; strong (autosomal dominant, Labcorp Genetics (formerly Invitae)) PMID:8813042 PMID:11889203; definitive (autosomal dominant, Natera)
